# negative regulation of cytosolic calcium ion concentration

Organism: Caenorhabditis elegans
Source: Gene Ontology annotations
Aspect: biological process
Evidence codes: IMP mutant phenotype

Any process that decreases the concentration of calcium ions in the cytosol.

Genes annotated directly (1):
- mca-3 (Calcium-transporting ATPase): involved in, IMP PMID:17343680

Identifier: GO:0051481
Synonyms: cytosolic calcium ion concentration reduction; reduction of calcium ion concentration in cytosol; reduction of cytosolic calcium ion concentration
Parent terms: is a regulation of biological quality
